MP_PROSTATE_GLAND_DORSOLATERAL_LOBE_HYPERPLASIA
Mus musculus, MSigDB 2026.2.Mm, Mammalian Phenotype Ontology

increase in the number of normal cells in normal arrangement in the prostate gland dorsolateral lobe, typically resulting in increased size

Exact source: MP:0031369

Members (5):
- Acp3 (acid phosphatase 3)
- Elac2 (elaC ribonuclease Z 2)
- Pten (phosphatase and tensin homolog)
- Nkx3-1 (NK3 homeobox 1)
- Cyp19a1 (cytochrome P450, family 19, subfamily a, polypeptide 1)
